# MG(0:0/18:3(6Z,9Z,12Z)/0:0)

Organism: Homo sapiens
Source: Harmonizome dataset HMDB Metabolites of Enzymes
Set type: metabolite
Association: protein-metabolite associations by manual literature curation
Measurement: association by literature curation

Genes (8):
ACP6, ENPP6, MGLL, MOGAT2, MOGAT1, LIPE, AGK, MOGAT3

Link: http://www.hmdb.ca/metabolites/HMDB11539
